Organism: Homo sapiens
Source: Rat Genome Database disease ontology annotations
Evidence codes: IAGP association of genotype and phenotype

Genes annotated directly (1):
- XRCC1 (X-ray repair cross complementing 1): IAGP from ClinVar; IAGP from OMIM; IAGP from ClinVar PMID:16875718; 2 more

Disease: autosomal recessive spinocerebellar ataxia 26
An autosomal recessive cerebellar ataxia that has material basis in compound heterozygous mutation in the XRCC1 gene on chromosome 19q13.
Identifier: DOID:0080260
Synonyms: SCAR26
Parent terms: is a autosomal recessive cerebellar ataxia
